LINC01288
Homo sapiens, Enrichr library lncHUB lncRNA Co-Expression

Set type: genes whose expression correlates most with the named gene across public RNA-seq samples
Resource: https://amp.pharm.mssm.edu/lnchub/

Genes (100):
- DSEL (dermatan sulfate epimerase like)
- KLHDC8B (kelch domain containing 8B)
- NBPF4 (NBPF member 4)
- AQP11 (aquaporin 11)
- C8orf89 (chromosome 8 open reading frame 89)
- OPRD1 (opioid receptor delta 1)
- CLEC4M (C-type lectin domain family 4 member M)
- SULT2A1 (sulfotransferase family 2A member 1)
- SNCG (synuclein gamma)
- MAGEB6B (MAGE family member B6B)
- MAOB (monoamine oxidase B)
- COX7B2 (cytochrome c oxidase subunit 7B2)
- AFF3 (ALF transcription elongation factor 3)
- DOK7 (docking protein 7)
- LINC03042 (long independently transcribed non-coding RNA 3042)
- KCNJ6 (potassium inwardly rectifying channel subfamily J member 6)
- PLPBP (pyridoxal phosphate binding protein)
- AMZ1 (archaelysin family metallopeptidase 1)
- DBP (D-box binding PAR bZIP transcription factor)
- MED10 (mediator complex subunit 10)
- SLC8B1 (solute carrier family 8 member B1)
- RGS8 (regulator of G protein signaling 8)
- PPFIA1 (PPFI scaffold protein A1)
- CALR3 (calreticulin 3)
- BRD9 (bromodomain containing 9)
- GSTA2 (glutathione S-transferase alpha 2)
- KCNT1 (potassium sodium-activated channel subfamily T member 1)
- TINCR (TINCR ubiquitin domain containing)
- GSTA3 (glutathione S-transferase alpha 3)
- MAGEB16 (MAGE family member B16)
- KRT32 (keratin 32)
- LYZL2 (lysozyme like 2)
- PCDHAC2 (protocadherin alpha subfamily C, 2)
- FGF4 (fibroblast growth factor 4)
- JAGN1 (jagunal vesicle mediated transporter 1)
- GINS4 (GINS complex subunit 4)
- MAGEB6 (MAGE family member B6)
- NOSTRIN (nitric oxide synthase trafficking)
- GPAT4 (glycerol-3-phosphate acyltransferase 4)
- RAB11FIP1 (RAB11 family interacting protein 1)
- DMP1 (dentin matrix acidic phosphoprotein 1)
- TAT (tyrosine aminotransferase)
- GSG1L (GSG1 like)
- NRIP3 (nuclear receptor interacting protein 3)
- TTC23L (tetratricopeptide repeat domain 23 like)
- NAALAD2 (N-acetylated alpha-linked acidic dipeptidase 2)
- MAP3K15 (mitogen-activated protein kinase kinase kinase 15)
- SIGLEC11 (sialic acid binding Ig like lectin 11)
- FAM32A (family with sequence similarity 32 member A)
- ZNF92 (zinc finger protein 92)
- SOCS6 (suppressor of cytokine signaling 6)
- IL2RB (interleukin 2 receptor subunit beta)
- CDYL2 (chromodomain Y like 2)
- WWP1 (WW domain containing E3 ubiquitin protein ligase 1)
- KCNF1 (potassium voltage-gated channel modifier subfamily F member 1)
- KCNA4 (potassium voltage-gated channel subfamily A member 4)
- OR4C46 (olfactory receptor family 4 subfamily C member 46)
- LTO1 (LTO1 maturation factor of ABCE1)
- LMBR1L (limb development membrane protein 1 like)
- SIPA1L2 (signal induced proliferation associated 1 like 2)
- DLK1 (delta like non-canonical Notch ligand 1)
- ZNF641 (zinc finger protein 641)
- C5orf67 (chromosome 5 putative open reading frame 67)
- GOLGA7 (golgin A7)
- C8orf33 (chromosome 8 open reading frame 33)
- C19orf48P (chromosome 19 open reading frame 48, pseudogene)
- ARHGEF6 (Rac/Cdc42 guanine nucleotide exchange factor 6)
- CCN5 (cellular communication network factor 5)
- GSTA1 (glutathione S-transferase alpha 1)
- NBPF6 (NBPF member 6)
- CHRNA4 (cholinergic receptor nicotinic alpha 4 subunit)
- GSTA5 (glutathione S-transferase alpha 5)
- CHRNB3 (cholinergic receptor nicotinic beta 3 subunit)
- DDHD2 (DDHD domain containing 2)
- MYO15A (myosin XVA)
- BRF2 (BRF2 general transcription factor IIIB subunit)
- ADAD1 (adenosine deaminase domain containing 1)
- SLC26A11 (solute carrier family 26 member 11)
- CCBE1 (collagen and calcium binding EGF domains 1)
- ZIM2 (zinc finger imprinted 2)
- ARNT2 (aryl hydrocarbon receptor nuclear translocator 2)
- NR1D1 (nuclear receptor subfamily 1 group D member 1)
- ANO1 (anoctamin 1)
- SGSH (N-sulfoglucosamine sulfohydrolase)
- MYBPC3 (myosin binding protein C3)
- CCM2L (CCM2 like scaffold protein)
- VCX (variable charge X-linked)
- AKAP8L (A-kinase anchoring protein 8 like)
- KLHDC7A (kelch domain containing 7A)
- ZNF275 (zinc finger protein 275)
- SKA1 (spindle and kinetochore associated complex subunit 1)
- FDXR (ferredoxin reductase)
- STUM (stum, mechanosensory transduction mediator homolog)
- NSD3 (nuclear receptor binding SET domain protein 3)
- GPR139 (G protein-coupled receptor 139)
- CCND1 (cyclin D1)
- PCOLCE (procollagen C-endopeptidase enhancer)
- MAMSTR (MEF2 activating motif and SAP domain containing transcriptional regulator)
- NXPH3 (neurexophilin 3)
- NBPF1 (NBPF member 1)
